Organism: Homo sapiens
Source: Enrichr library DSigDB
Set type: genes related to a drug: targets, kinase assay hits, perturbation signatures and literature links
Resource: http://tanlab.ucdenver.edu/DSigDB/DSigDBv1.0/

Genes (12):
USP1 ABCC2 SLC46A1 SLC22A11 SLCO2B1 SLCO1B1 GSTA1 KAT2A VDR SLCO1B3 POLK SLC22A6

Gene set: Sulfobromophthalein CTD 00006810
